# rRNA metabolic process

Organism: Gallus gallus
Source: Gene Ontology annotations
Aspect: biological process
Evidence codes: IEA electronic annotation

The chemical reactions and pathways involving rRNA, ribosomal RNA, a structural constituent of ribosomes.

Genes annotated directly (1):
- NAT10 (N-acetyltransferase 10): involved in, IEA

Further genes annotated to more specific terms (158):
RPL14, ZNHIT6, RIOK3, EXOSC3, SKIV2L2, DDX49, LOC100857859, SPOUT1, POP1, RBFA, REXO4, PDCD11, DCAF13, A0A8V0X950, DIEXF, MYG1, TSR3, RNase_MRP, NOL11, TBL3, DDX54, UTP23, BMS1, RPF2, NSUN5,
GTF3C1, IMP4, UTP11, EXOSC8, RPUSD2, EXOSC6, LOC107051197, NOC4L, GEMIN4, RPS7, RPS27, PTRF, METTL15, DIS3L, HNRNPM, RRS1, DDX27, POLR1E, ERI2, NSUN4, LAS1L, EMG1, EXOSC10, MAK16, WDR55,
NOP2, EBNA1BP2, NOL6, MRM3, HEATR1, NOL9, WDR12, NVL, XRN1, RPL7, AATF, NSUN2, METTL25B, NOP14, TAF1B, FCF1, ESF1, RPUSD1, REXO5, ERI1, MRTO4, TCOF1, DDX55, RPS6, FTSJ3,
RPF1, WBSCR22, DDX1, POP4, FDXACB1, RPL37, UTP6, C1D, UTP14A, RPUSD4, SBDS, GLTSCR2, UTP20, PIN4, DDX18, EXOSC1, MRM1, UTP18, DDX52, UTP4, RPS21, RIOK1, DROSHA, ERI3, SLX9,
LYAR, RRP1B, RPL35, DIMT1, REXO1, NOL7, EIF6, UTP15, RPS28, PAK1IP1, RPS27L, ZCCHC4, MRM2, GTF3C2, SDE2, RRP7A, SRFBP1, PIH1D2, BRIX1, POLR1A, ERN2, TFB1M, RRP15, PWP2, EXOSC5,
NOL10, EXOSC2, TFB2M, RBM34, RRP9, NOL8, IMP3, RPS13, RPL5, DKC1, RPS24, RNF10, NSA2, WDR36, RPS16, DHX37, GTF3C5, DIS3, URB1, DDX10, WDR43, UTP3, BYSL, RIOK2, BOP1,
MYEF2, LSM6, PWP1, RPL7A, PRKDC, NOB1, PES1, MPHOSPH10

Identifier: GO:0016072
Synonyms: rRNA metabolism
Parent terms: is a RNA metabolic process
Child terms with annotated genes: rRNA processing (144); rRNA transcription (8); rRNA catabolic process (9)
